Organism: Homo sapiens
Source: Enrichr library Tissue Protein Expression from ProteomicsDB
Set type: proteins with high abundance in a cell line or tissue by mass spectrometry
Resource: https://www.proteomicsdb.org/

Genes (301):
AASDH, ABCA3, ACADL, ADD2, ADGRG6, AFDN, AGER, AIF1L, AIG1, AKNAD1, AKR1C1, ALG12, ALG13, AMDHD2, AMH, ANAPC16, ANGPTL7, ANKRD31, AP1M2, AP1S1, AP1S3, ARB2A, ARSK, ASCC1, ASTN2,
AUP1, B3GNT6, BCAS3, BCKDHB, BLOC1S3, BNIP1, BRAF, BSPRY, C17orf75, C19orf25, C1QTNF7, CAPN11, CAPS2, CBLL2, CCDC102A, CCDC198, CCT6B, CDC27, CDH16, CDKL5, CELF1, CEP95, CFAP206, CIAO2A, CLCN3,
CLDN3, CLDN4, CMTM4, CNOT9, CNTNAP2, COBLL1, COL10A1, COL7A1, COMTD1, CTSE, CXCL6, DBT, DDX10, DHCR7, DLAT, DNAH8, DNAJA3, DNAJC17, DPYSL5, DTNBP1, ECHDC2, EFHD1, ELN, ELP3, EMC10,
EMC3, ERLIN1, EXOC6, F8A1, FAABTP, FAAH, FAM161B, FAM169A, FAM186B, FAM234A, FAM8A1, FBXL21P, FBXO47, FCHO2, FER, FRMPD2, FUNDC1, FYN, FZD1, GABBR1, GDAP1, GET1, GGA2, GIT1, GLDC,
GLT8D1, GOPC, GP9, GPR158, GRSF1, GTF3C3, H4C7, HECTD2, HIRA, HLA-F, HSD17B3, HSD17B6, IDUA, IFNG, IGLC6, IL21, INMT, INPP5K, IQCF3, ITGAD, IYD, KIAA1755, KIF24, KIF5C, KLHL34,
KRT222, LATS1, LECT2, LHX3, LIMCH1, LMF1, LMO7, LRAT, LRRC1, LRRC14, LRRC58, MAGEA1, MAGI1, MAMDC2, MBOAT1, MEPCE, MINDY3, MOCS2, MOCS3, MOSPD2, MPZL2, MRAP2, MRPL19, MRPL22, MRPL40,
MRPL43, MRPL49, MRPS2, MRPS23, MRPS34, MSI2, MT3, MTARC1, MYZAP, NAPB, NAT14, NBPF7P, NDUFB7, NDUFS6, NEBL, NEFM, NID2, NLRP6, NPC1L1, NPM2, NPM3, NPNT, NUP214, OBP2A, OGDHL,
OGFOD2, OSBPL8, OTOL1, PALM2AKAP2, PARN, PCMTD1, PDE7A, PECR, PGAM5, PHKG2, PIEZO2, PIK3C2G, PLAT, PLEKHD1, POLR2D, POLR2G, PPP1R1C, PPP2R2D, PPP4R3A, PRDM11, PRKCG, PSME3IP1, PSPN, PTPMT1, PTPRM,
PTX3, PXDC1, RAB11FIP5, RAD51, RAP1GAP, RASAL1, RASSF6, RASSF8, RBM12B, RFXAP, RGSL1, RING1, RIOX2, RNF141, RNF5, RNLS, RPL14, RPL21, RPL26, RPL26L1, RPL35, RTEL1, RUSF1, SCD5, SCGN,
SCN11A, SEPSECS, SETMAR, SFTPB, SIK2, SIRAL1, SLC12A6, SLC26A7, SLC29A1, SLC35F3, SLC4A5, SMARCB1, SMARCE1, SMPD2, SMUG1, SP7, SPEF2, SPTBN4, SPTBN5, SRRM2, SRRM5, STX11, SUDS3, SURF6, TASP1,
TBC1D4, TCF4, TDH, TET3, TGM4, TH, THOC6, TIMM17B, TIMM22, TIMM29, TM7SF2, TMEM119, TMEM231, TMOD2, TNFSF9, TOR1AIP2, TPO, TRIM5, TRMT2B, TSHR, TSLIG3C, TSPAN4, TTC8, TUBGCP2, TXNDC9,
U2SURP, UBE2B, UBE2D4, UBR7, ULK4, UNC13B, UNCX, UROS, UXT, VAV3, VMAC, WDFY4, WDR18, WDR64, WFDC3, WIPF3, WWC2, XAB2, XRCC4, ZACN, ZBTB7A, ZC4H2, ZFPL1, ZFYVE21, ZNF598,
ZSWIM4

Gene set: thyroid gland
